infantile liver failure syndrome 1
Rattus norvegicus, Alliance of Genome Resources disease annotations

An infantile liver failure syndrome that has material basis in homozygous mutation in the LARS gene (LARS1) on chromosome 5q32.

Identifier: DOID:0080717
Synonyms: acute infantile liver failure-multisystemic involvement syndrome; ILFS1; LARS1-RELATED CONDITION
Parent terms: is a autosomal recessive disease; is a infantile liver failure syndrome
Evidence codes: IEA electronic annotation

Associated genes (1):
- Lars1 (leucyl-tRNA synthetase 1): implicated via orthology, IEA based on LARS1 (Hsa), lars1b (Dre)
